soat2
Homo sapiens, Harmonizome dataset GeneRIF Biological Term Annotations

sterol O-acyltransferase 2. Summary:This gene is a member of a small family of acyl coenzyme A:cholesterol acyltransferases. The gene encodes a membrane-bound enzyme localized in the endoplasmic reticulum that produces intracellular cholesterol esters from long-chain fatty acyl CoA and cholesterol. The cholesterol esters are then stored as cytoplasmic lipid droplets inside the cell. The enzyme is implicated in cholesterol absorption in the intestine and in the assembly and secretion of apolipoprotein B-containing lipoproteins such as very low density lipoprotein (VLDL). Several alternatively spliced transcript variants of this gene have been described, but their full-length nature is not known. [provided by RefSeq, Jul 2008] (NCBI Entrez Gene Database, 8435)

Set type: biological term
Association: gene-biological term associations from literature-supported statements describing functions of genes
Measurement: association by literature curation

Genes (4):
CDX2, MIR181D, SOAT2, TGIF1
